# OBF5 binding targets

Organism: Arabidopsis thaliana
Source: Plant Cistrome DAP-seq (O'Malley et al. 2016)
Assay: DAP-seq on native, methylated leaf genomic DNA
Peaks: 2604
Target rule: peak summit from 1,000 bp upstream to 200 bp downstream of the gene start

Genes with a peak near their start (1089):
4CL1, 4CL2, A/N-InvA, AACT1, AAE14, ABCA7, ABCB28, ABCB3, ABCC8, ABCG1, ABCG40, ABCI17, ABCI21, ABO3, ABO6, ACA5, ACDO1, ACR11, ACR12, AE7, AER, AGC1.5, AGC2-1, AGL14, AGL30,
AGL8, AGT2, AILP1, AlaAT1, ALDH2C4, ALPHA-VPE, AMSH1, ANTR2, APG5, APG8A, APR2, APR3, ARD3, ARGOS, ARI11, ARI15, ARL, ARR9, ASG3, ASP3, ASY3, AT1G01225, AT1G02020, AT1G03140, AT1G03150,
AT1G03810, AT1G04420, AT1G04500, AT1G04501, AT1G05785, AT1G06000, AT1G06010, AT1G06030, AT1G06070, AT1G06860, AT1G07030, AT1G07280, AT1G08670, AT1G09660, AT1G09800, AT1G10020, AT1G10150, AT1G11320, AT1G12050, AT1G12440, AT1G12451, AT1G13470, AT1G14130, AT1G14330, AT1G14490,
AT1G15120, AT1G15470, AT1G15830, AT1G16500, AT1G16670, AT1G16790, AT1G16870, AT1G17450, AT1G18335, AT1G18770, AT1G18773, AT1G19200, AT1G19680, AT1G20490, AT1G20500, AT1G20970, AT1G21680, AT1G22110, AT1G22600, AT1G23040, AT1G23440, AT1G24530, AT1G25375, AT1G25550, AT1G26090,
AT1G26200, AT1G26900, AT1G27050, AT1G27060, AT1G27461, AT1G27921, AT1G29120, AT1G29640, AT1G31150, AT1G31790, AT1G32172, AT1G34050, AT1G34420, AT1G48750, AT1G48820, AT1G48960, AT1G49850, AT1G50450, AT1G50732, AT1G50980, AT1G51355, AT1G51540, AT1G52325, AT1G52590, AT1G52600,
AT1G53025, AT1G54310, AT1G54355, AT1G55590, AT1G56145, AT1G58265, AT1G58310, AT1G59790, AT1G60095, AT1G60130, AT1G60380, AT1G61370, AT1G61970, AT1G62181, AT1G62420, AT1G63240, AT1G63880, AT1G64255, AT1G65130, AT1G65140, AT1G65240, AT1G65250, AT1G65720, AT1G66110, AT1G67105,
AT1G67250, AT1G67540, AT1G67820, AT1G67855, AT1G68300, AT1G68500, AT1G68670, AT1G69170, AT1G69890, AT1G71840, AT1G72800, AT1G73210, AT1G73875, AT1G73885, AT1G74140, AT1G74830, AT1G75280, AT1G75730, AT1G76010, AT1G76020, AT1G76600, AT1G76800, AT1G77020, AT1G77040, AT1G77220,
AT1G77640, AT1G77932, AT1G78230, AT1G78410, AT1G78910, AT1G79160, AT1G80530, AT1G80910, AT2G01010, AT2G01023, AT2G01580, AT2G01630, AT2G01640, AT2G02610, AT2G03300, AT2G04395, AT2G12461, AT2G13125, AT2G13272, AT2G14520, AT2G15320, AT2G16980, AT2G17670, AT2G17695, AT2G18240,
AT2G18520, AT2G19410, AT2G20250, AT2G20360, AT2G20670, AT2G21340, AT2G21760, AT2G21960, AT2G22610, AT2G22880, AT2G23200, AT2G23890, AT2G24140, AT2G24440, AT2G25737, AT2G27330, AT2G27340, AT2G27389, AT2G27480, AT2G28200, AT2G28480, AT2G28625, AT2G29260, AT2G29430, AT2G29770,
AT2G29780, AT2G29800, AT2G29810, AT2G31690, AT2G31740, AT2G32905, AT2G32910, AT2G33490, AT2G33640, AT2G33690, AT2G34340, AT2G34355, AT2G35840, AT2G35880, AT2G36030, AT2G36300, AT2G36632, AT2G36780, AT2G37140, AT2G38010, AT2G38510, AT2G39170, AT2G39390, AT2G39400, AT2G39430,
AT2G39782, AT2G39865, AT2G39870, AT2G39950, AT2G40430, AT2G41020, AT2G41600, AT2G41610, AT2G41710, AT2G42150, AT2G42365, AT2G42750, AT2G42955, AT2G43120, AT2G43261, AT2G43480, AT2G44300, AT2G44304, AT2G44310, AT2G44800, AT2G46290, AT2G46300, AT2G46360, AT2G46375, AT2G46550,
AT2G46630, AT2G46995, AT2G47010, AT2G47640, AT2G48020, AT3G01160, AT3G01170, AT3G01329, AT3G01850, AT3G01860, AT3G02370, AT3G02420, AT3G02430, AT3G03080, AT3G03290, AT3G03410, AT3G03420, AT3G04650, AT3G05155, AT3G05260, AT3G05937, AT3G06070, AT3G06130, AT3G06320, AT3G06750,
AT3G06870, AT3G08670, AT3G08780, AT3G08790, AT3G09010, AT3G09540, AT3G09550, AT3G10510, AT3G10750, AT3G11100, AT3G11110, AT3G11395, AT3G11560, AT3G11780, AT3G11800, AT3G11825, AT3G11830, AT3G12130, AT3G12430, AT3G12460, AT3G12870, AT3G13223, AT3G13224, AT3G13310, AT3G13930,
AT3G14067, AT3G14380, AT3G14880, AT3G14910, AT3G15920, AT3G15930, AT3G15940, AT3G16280, AT3G16990, AT3G17152, AT3G17940, AT3G17950, AT3G18350, AT3G20555, AT3G20690, AT3G20898, AT3G21600, AT3G21781, AT3G22560, AT3G22690, AT3G22723, AT3G22770, AT3G23060, AT3G24180, AT3G24518,
AT3G25597, AT3G25727, AT3G26130, AT3G26360, AT3G27400, AT3G27831, AT3G27884, AT3G28040, AT3G28330, AT3G28510, AT3G28590, AT3G29033, AT3G29230, AT3G29240, AT3G30160, AT3G42148, AT3G42150, AT3G42160, AT3G44190, AT3G45530, AT3G48237, AT3G48240, AT3G48390, AT3G49790, AT3G49820,
AT3G49970, AT3G50650, AT3G50651, AT3G50751, AT3G50850, AT3G52040, AT3G52060, AT3G52070, AT3G52690, AT3G52760, AT3G53380, AT3G53390, AT3G53400, AT3G53402, AT3G54190, AT3G55680, AT3G55690, AT3G56140, AT3G57020, AT3G57970, AT3G58140, AT3G59270, AT3G59330, AT3G59340, AT3G59350,
AT3G59580, AT3G59765, AT3G60480, AT3G60490, AT3G61035, AT3G61260, AT3G61750, AT3G61755, AT3G62422, AT3G62780, AT3G62860, AT3G62988, AT3G63020, AT4G00752, AT4G00905, AT4G01810, AT4G02320, AT4G02450, AT4G03150, AT4G03565, AT4G05497, AT4G08210, AT4G08330, AT4G08550, AT4G08967,
AT4G10500, AT4G10940, AT4G11350, AT4G11355, AT4G11990, AT4G12115, AT4G12830, AT4G13010, AT4G13530, AT4G14020, AT4G14600, AT4G14900, AT4G15010, AT4G15020, AT4G16140, AT4G16447, AT4G16630, AT4G16745, AT4G16748, AT4G16920, AT4G17540, AT4G17900, AT4G18205, AT4G18820, AT4G18920,
AT4G19160, AT4G19420, AT4G20080, AT4G20230, AT4G20760, AT4G21240, AT4G21310, AT4G21926, AT4G22160, AT4G22230, AT4G22285, AT4G22592, AT4G22870, AT4G23530, AT4G23880, AT4G23882, AT4G24160, AT4G24530, AT4G24630, AT4G25620, AT4G26095, AT4G26240, AT4G26480, AT4G27900, AT4G28380,
AT4G28790, AT4G28800, AT4G28815, AT4G28920, AT4G29200, AT4G29850, AT4G30260, AT4G30400, AT4G31510, AT4G32295, AT4G32378, AT4G32380, AT4G32480, AT4G33625, AT4G33905, AT4G33980, AT4G34140, AT4G34180, AT4G34630, AT4G35080, AT4G35670, AT4G35720, AT4G36600, AT4G36790, AT4G36820,
AT4G36850, AT4G37895, AT4G38280, AT4G38310, AT4G38480, AT4G39570, AT5G01030, AT5G01070, AT5G01542, AT5G01760, AT5G02025, AT5G03010, AT5G03100, AT5G03350, AT5G03400, AT5G03406, AT5G03820, AT5G03830, AT5G03980, AT5G04020, AT5G04270, AT5G04750, AT5G05250, AT5G05550, AT5G06220,
AT5G06670, AT5G07090, AT5G07170, AT5G07600, AT5G07860, AT5G07870, AT5G07940, AT5G09800, AT5G09820, AT5G09840, AT5G11280, AT5G11870, AT5G13760, AT5G13900, AT5G14080, AT5G14120, AT5G14390, AT5G14470, AT5G14980, AT5G14990, AT5G15500, AT5G15510, AT5G16140, AT5G16375, AT5G16740,
AT5G16980, AT5G17000, AT5G17073, AT5G17100, AT5G17750, AT5G18190, AT5G18200, AT5G18790, AT5G18980, AT5G19390, AT5G20580, AT5G21125, AT5G22210, AT5G22450, AT5G22490, AT5G22560, AT5G23405, AT5G23890, AT5G24580, AT5G25070, AT5G25080, AT5G25840, AT5G25930, AT5G26110, AT5G27760,
AT5G32440, AT5G33330, AT5G35526, AT5G35690, AT5G35695, AT5G35735, AT5G37690, AT5G37980, AT5G38000, AT5G38460, AT5G38500, AT5G39350, AT5G39770, AT5G40290, AT5G40660, AT5G40670, AT5G40945, AT5G41050, AT5G41060, AT5G41850, AT5G41860, AT5G42320, AT5G42500, AT5G42510, AT5G43020,
AT5G43211, AT5G43540, AT5G43550, AT5G44060, AT5G44440, AT5G44568, AT5G44569, AT5G44760, AT5G45180, AT5G45630, AT5G46295, AT5G46595, AT5G47180, AT5G47190, AT5G47590, AT5G48690, AT5G49525, AT5G49555, AT5G49560, AT5G49860, AT5G49990, AT5G50370, AT5G51110, AT5G51390, AT5G51830,
AT5G52220, AT5G52430, AT5G52950, AT5G52960, AT5G53440, AT5G54540, AT5G54860, AT5G54980, AT5G55045, AT5G56140, AT5G56800, AT5G57567, AT5G57650, AT5G57655, AT5G59740, AT5G59990, AT5G61190, AT5G61520, AT5G61530, AT5G61820, AT5G61830, AT5G62760, AT5G62770, AT5G62820, AT5G63290,
AT5G63300, AT5G64170, AT5G64180, AT5G64480, AT5G64490, AT5G64500, AT5G64550, AT5G64552, AT5G64650, AT5G64970, AT5G65130, AT5G65260, AT5G65925, AT5G66050, AT5G66270, AT5G66740, AT5G66770, AT5G66780, AT5G66790, AT5G66910, AT5G67010, AT5G67020, AT5G67200, AT5G67410, AT5G67488,
ATAF1, ATAF2, AtATG18a, ATATH8, ATG8B, ATG8G, ATK3, ATLP-1, AtS40-3, ATS9, ATSYTF, ATZW10, B70, BAP2, BBD1, BBX27, BEH1, bHLH071, BOP2, BOR4, BPC3, BRXL4, BSK11, BT4, BXL3,
bZIP52, BZIP53, c-NAD-MDH1, CAF1b, CALS1, CBF4, CCP2, CDF2, CDR1, CEJ1, CIPK12, CIPK16, CLE27, CLE3, CLH1, CLT1, CLT2, CNX7, COL9, COR27, CPD, CPI1, CPISCA, CPK15, CRK27,
CRK3, CRK36, CRR3, CSLA11, CWINV5, CYCD7;1, CYP705A5, CYP709B2, CYP71A13, CYP71B24, CYP72A13, CYP72A15, CYP76C1, CYP81D11, CYP89A5, CYP89A6, CYP97A3, DAL1, DEAR2, DER1, DGK2, DGK3, DHAR2, DHDPS1, DJ1A,
DMR6, DOF4.7, DREB2C, DSPTP1, DUF6, EBF1, EC1.2, ECP63, EDA8, EDR2, EIF3K, EIF4A1, eIF4E3, ELF4-L4, EMB2271, EMB269, EMB2771, EMS1, ERD2, ERF10, ERF12, ERF15, ERF2, ESL1, ETP1,
ETR1, EX1, EXL3, EXO84B, FACE2, FBS1, FH6, FKD1, FKF1, FLC, FOLB2, FRL2, FRS3, FZL, GALS2, GALS3, GAMMA-H2AX, GAMT1, GATA15, GBF2, GBF3, GDPD2, GEA6, GGH3, GGT4,
GH9A1, GI, GIP1, GLR1.3, GLR2.4, GLYI4, GMI1, GolS10, GolS6, GPX6, GRI, GRP3S, GRX480, GRXS13, GS1, GSTU1, GSTU22, GSTU7, HAC2, HAI1, HB28, HDA9, HDG12, HDG3, hemb2,
HEME2, HGO, HHP5, HISN5B, HO4, HPR, HSA32, HSL1, HST, HUA2, HYR1, IDH-V, IGMT5, IKU1, IQD13, IQD22, ISU1, ITPK1, IWS1, JAC1, KCO1, KCO2, KNAT4, KRP6, KUP3,
LAC13, LACS7, LACS9, LBD1, LBD18, LBD20, LBD31, LBD37, LCR11, LHCB6, LHT7, LPA1, LPA3, LSU3, LYK4, MAC5A, MAPKKK18, MAPKKK6, MAPKKK7, MAX2, MBD4, MCCA, MEE15, MEE3, MEF18,
MEF20, MFP2, MGT1, MGT7, MIR158a, MIR158b, MIR396b, MIR419, MLP165, MNS2, MPK3, MRL7, MRPL11, MS5, MT1B, MUR1, MUR3, MYB105, MYB23, MYB3R-3, MYB43, MYB5, NAC004, NAC006, NAC012,
NAC014, NAC032, NAC047, NAC076, NAC089, NAC102, NCBP, NDT2, NF-YB11, NF-YC9, NHX3, NIMIN-2, NIMIN1, NIP1;2, NIP2, NPL41, NPR3, NPR4, NRP2, NTL8, NUDT10, OPR1, ORG1, OTLD1, OTP81,
p24beta2, P5CS1, PAP24, PC1, PDIL2-2, PERK14, PEX12, PFI, PGLCT, PID, PIP5K6, Plsp2A, PNC2, PP5.2, PPa2, PR1, PRA1.A3, PRN, PRPL28, PRR3, PRR5, PSAE-1, PSAE-2, PSAN, PSI-P,
PSRP3/1, PSY1, PTAC3, PUM18, PUP10, PUX3, PYL7, QWRF2, RAB1A, RAB1C, RAB28, RABA4a, RABA4C, RAC2, RAD9, RALFL32, RCI3, RDR1, REN1, RFL1, RFNR2, RH1, RHA1A, RIBA2, RIBA3,
RIPK, RKP, RLK, RLK902, RLP32, RLP57, RPB5E, RPL10B, RPL27, RTFL6, RTM2, RVE1, SAD2, scpl2, scpl29, SDG14, SERAT2;1, SESA2, SESA3, SESA5, SETH1, SFH12, SHL1, SIB1, SIB2,
SIP1, SKIP5, SKIP6, SMO1-2, SNOR37-2, SNRK2.3, SNX2b, SPA1, SPHK1, SPK1, SPPL2, SPS2, SPS2F, SQE6, SQP1, SQS1, SRF3, SRG3, SRPK4, SSI2, SSP5, STP14, STV1, STY17, STY8,
SULTR3;1, SUO, SWEETIE, SYP121, SYP61, TAR1, TAS1A, TAS1B, TAS3, TBL22, TBL42, TCP15, TET14, TEX1, TGG1, TIL2, TIN1, TK1a, TOC1, TOC132, TOZ, TPK4, TPPG, TPR2, TRFL8,
TSF, TSO1, TTL, TTL3, TTL4, U3D, UBC32, UBP24, UGE1, UGT72B3, UGT73B1, UGT73B3, UGT73B4, UGT73B5, UGT73D1, UGT75B1, UGT88A1, UMAMIT20, UMAMIT3, UMAMIT36, UPL7, URE, UVH3, VAB1, VHP2;2,
VIT1, WAVH2, WNK6, WR3, WRKY51, WRKY54, WRKY6, WRKY62, WRKY67, WRKY70, ZIGA4, ZIP4, ZIP7, ZYP1b

Family: bZIP
Product: OCS-element binding factor 5
GEO sample: GSM1925785
